# Smith-Magenis syndrome

Organism: Xenopus tropicalis
Source: Alliance of Genome Resources disease annotations
Evidence codes: IEA electronic annotation

A chromosomal deletion syndrome that is characterized by mild-to-moderate infantile hypotonia, minor skeletal anomalies, prepubertal short stature, brachydactyly, ophthalmologic and otolaryngologic abnormalities, peripheral neuropathy, developmental delay, cognitive impairment, and behavioral abnormalities that has material basis in a 3.7-Mb interstitial deletion in chromosome 17p11.2 or sometimes by mutations in the RAI1 gene in the same region.

Associated genes (4):
- XB5913531 (provisional ortholog of microfibril associated protein 4): implicated via orthology, IEA based on mfap4.2 (Dre)
- LOC100488486 (microfibril-associated glycoprotein 4-like): implicated via orthology, IEA based on mfap4.2 (Dre)
- mfap4.2 (microfibril associated protein 4 gene 2): implicated via orthology, IEA based on mfap4.2 (Dre)
- rai1 (retinoic acid induced 1): implicated via orthology, IEA based on RAI1 (Hsa), Rai1 (Mmu)

Identifier: DOID:0060768
Synonyms: 17p11.2 microdeletion syndrome; 17p11.2 Monosomy; Chromosome 17p11.2 Deletion Syndrome; SMCR; Smith-Magenis syndrome chromosome region; SMS
Parent terms: is a chromosomal deletion syndrome; is a Chronobiology Disorders; is a Multiple Abnormalities
